Organism: Homo sapiens
Source: Harmonizome dataset COSMIC Cell Line Gene CNV Profiles
Set type: cell line
Association: gene-cell line associations by copy number variation of gene across cell lines
Measurement: copy number variation by microarray

High copy number (134):
ARMC10, LRRC17, FBXL13, FAM185A, DPY19L2P2, DNAJC2, PMPCB, RPL19P12, RELN, ORC5, PSMC2, SLC26A5, NAPEPLD, DNAJB9, DMTF1, LINC02903, LHFPL3, TP53TG1, TMEM243, STEAP2, TEX47, STEAP1, ZNF804B, DPY19L2P4, LOC101409256,
GTPBP10, PHOX2A, INPPL1, CLDN12, ELAPOR2, CROT, ABCB4, DBF4, ALG1L9P, GRM3, RUNDC3B, FAM86C1P, DEFB108B, SLC25A40, CLPB, ABCB1, FOLR2, FOLR3, FOLR1, SRI, STEAP4, ANAPC15, LAMTOR1, IL18BP, RNF121,
LOC100129216, CDK14, NUMA1, LOC100133315, MIR3165, LRTOMT, SAMD9, ADAM22, SAMD9L, AKAP9, FZD1, GATAD1, TFPI2, BET1, CYP51A1, SEM1, HEPACAM2, GNG11, ERVW-1, SNORA67, LOC100506136, ANKIB1, RBM48, MGC16142, KRIT1,
LRRD1, PEX1, PON3, PON2, GNGT1, MIR4652, SLC25A13, ASB4, SDHAF3, PON1, KRTAP5-9, KRTAP5-11, SGCE, KRTAP5-7, KRTAP5-8, DLX5, VPS50, TAC1, FAM133B, DLX6, DYNC1I1, CASD1, PDK4, DLX6-AS1, COL1A2,
PEG10, NADSYN1, CDK6, KRTAP5-10, MIR653, CALCR, MIR489, GAL, PPP1R9A, TESMIN, FLJ42102, DHCR7, CPT1A, IGHMBP2, MRPL21, MRGPRD, MRGPRF, MIR3664, SHANK2-AS3, TPCN2, MIR548K, FADD, PPFIA1, MYEOV, ANO1,
CTTN, FGF3, FGF4, CCND1, FGF19, LTO1, MIR591, SHANK2-AS1, SHANK2

Low copy number (22):
UNC13B, PLCB4, RHD, LOC100287072, CDRT15L2, CCDC144CP, LINC01563, TMEM11, MAP2K3, KCNJ12, DHRS7B, COL4A6, COL4A5, IRS4, SPECC1, FLJ36000, USP22, LINC02693, FAM27E5, UBBP4, MTRNR2L1, BTNL3

Gene set: EPLC-272H
disease: carcinoma, epidermoid (Cell Line Ontology, CLO_0002942)
